Disease: familial hyperaldosteronism III
Species: Mus musculus
Database: Alliance of Genome Resources disease annotations
Description: A familial hyperaldosteronism characterized by hypertension secondary to massive adrenal mineralocorticoid production that has material basis in heterozygous mutation in the KCNJ5 gene on chromosome 11q24.
Identifier: DOID:0061248
Synonyms: familial hyperaldosteronism type 3; Familial Hyperaldosteronism, Type III; FH3; FH III; HALD3
Parent terms: is a autosomal dominant disease; is a familial hyperaldosteronism
Evidence codes: IEA electronic annotation

Associated genes (1):
- Kcnj5 (potassium inwardly-rectifying channel, subfamily J, member 5): implicated via orthology, IEA based on KCNJ5 (Hsa)
